# cytoplasmic vesicle membrane

Organism: Sus scrofa
Source: Gene Ontology annotations
Aspect: cellular component
Further genes annotated only to more specific terms: 594
Evidence codes: EXP inferred from experiment; IBA biological aspect of ancestor; IEA electronic annotation; ISS sequence or structural similarity

The lipid bilayer surrounding a cytoplasmic vesicle.

Genes annotated directly (10):
- ANXA1 (annexin A1): located in, EXP PMID:11058080; EXP PMID:15581623; IEA
- KCNQ1 (potassium voltage-gated channel subfamily Q member 1): located in, ISS; IEA
- SPIRE1 (spire type actin nucleation factor 1): is active in, IBA | located in, IEA
- SPIRE2 (spire type actin nucleation factor 2): is active in, IBA | located in, IEA
- IYD (iodotyrosine deiodinase): located in, IEA; ISS
- RAB11A (RAB11A, member RAS oncogene family): located in, ISS; IEA
- ZDHHC20 (zinc finger DHHC-type palmitoyltransferase 20): is active in, IEA
- TRARG1 (trafficking regulator of GLUT4 (SLC2A4) 1): is active in, IBA | located in, IEA
- AQP5 (aquaporin 5): located in, ISS; IEA
- SLC2A4 (solute carrier family 2 member 4): located in, IEA; ISS

Genes annotated directly: located in, IEA (110):
VOPP1, AQP2, SNX19, FER1L5, KIFC3, MARCHF8, AP1S1, CALY, AP3S1, TRPM2, SNX9, TNK2, NMNAT2, GPR18, PACSIN2, AP1G2, CLTA, SYT4, VAMP4, AQP11, NCSTN, AP1S2, ATP6AP1L, SCAMP1, ZDHHC13,
RAB9A, SLC32A1, DISP3, SLC39A13, SNX22, TYRP1, RAP2C, SMAGP, HIP1R, CD2AP, GPER1, CADPS, RAB39A, SNX17, RAB4B, RAB13, TBC1D24, MARCHF3, PACSIN1, RAB4A, C2CD5, HIP1, NDE1, JMY, AP3M1,
PDE6D, LAMP3, ENTPD7, SYT11, MYOF, DYSF, CLTC, BACE1, RAP2A, CYB561D2, ABCA12, RAP2B, FZD6, APPL2, ABCA3, AP3S2, SNX24, CLTB, RAB39B, GDE1, SH3KBP1, FLRT1, CADPS2, ZNRF2, SH3BP5,
NSG2, CAMKV, WHAMM, RAB14, SLC30A2, TRIM72, AP3M2, SCNN1B, ATP7A, GABRA2, SLC75A1, BAIAP2L2, SLC12A2, TAOK2, HTT, ABCA13, NSG1, LAMP5, AP1S3, FMN2, SNX33, SPPL2A, CLIC4, ECE2, ZDHHC17,
ZPLD1, VAMP5, ANKRD27, APPBP2, ATP6AP1, ARHGAP21, SORCS2, MARCHF1, GRIN2A, SNX18

Identifier: GO:0030659
Parent terms: is a vesicle membrane; part of cytoplasmic vesicle
Child terms with annotated genes: inner acrosomal membrane (5); outer acrosomal membrane (2); endosome membrane (374); transport vesicle membrane (150); Golgi-associated vesicle membrane (44); coated vesicle membrane (99); endocytic vesicle membrane (65); secretory granule membrane (68); pigment granule membrane (18); rod photoreceptor disc membrane (3); STING complex (1)
